MP_CORNEA_SCARRING
Mus musculus, MSigDB 2026.2.Mm, Mammalian Phenotype Ontology

appearance of fibrous tissue on the cornea after healing in response to injury

Exact source: MP:0001316

Members (7):
Adam17 Cstb Egfr Lmx1b Ppip5k2 Sirt6 Tgfa
